# testosterone biosynthetic pathway

Organism: Mus musculus
Source: Rat Genome Database Pathway Ontology annotations
Evidence codes: ISO sequence orthology; TAS traceable author statement

Those metabolic reactions involved in the synthesis of testosterone, a C19-steroid hormone secreted primarily in the testes and ovaries and to a lesser extend by the adrenal glands.

Genes annotated directly (14):
- Hsd3b2 (hydroxy-delta-5-steroid dehydrogenase, 3 beta- and steroid delta-isomerase 2): ISO PMID:15583024
- Cyp11a1 (cytochrome P450, family 11, subfamily a, polypeptide 1): ISO PMID:18821018
- Fdx1 (ferredoxin 1): ISO PMID:18821018
- Srd5a1 (steroid 5 alpha-reductase 1): ISO PMID:18821018
- Hsd17b3 (hydroxysteroid (17-beta) dehydrogenase 3): ISO PMID:18821018
- Hsd3b1 (hydroxy-delta-5-steroid dehydrogenase, 3 beta- and steroid delta-isomerase 1): ISO PMID:15583024
- Sts (steroid sulfatase): ISO PMID:21693170
- Sult2a1 (sulfotransferase family 2A, dehydroepiandrosterone (DHEA)-preferring, member 1): ISO PMID:18821018
- Cyp17a1 (cytochrome P450, family 17, subfamily a, polypeptide 1): ISO PMID:18821018
- Srd5a2 (steroid 5 alpha-reductase 2): ISO PMID:18821018
- Fdxr (ferredoxin reductase): ISO PMID:18821018
- Star (steroidogenic acute regulatory protein): TAS PMID:18821018
- Hsd17b2 (hydroxysteroid (17-beta) dehydrogenase 2): ISO PMID:15583024
- Por (cytochrome p450 oxidoreductase): ISO PMID:18821018

Identifier: PW:0000778
Parent terms: is a C19-steroid hormone biosynthetic pathway
